negative regulation of neuron projection development (GO:0010977)
Rattus norvegicus, miEAA, GO Annotations indirect mature

microRNAs (28):
rno-miR-21-3p rno-miR-93-5p rno-let-7i-5p rno-miR-9a-5p rno-miR-29a-3p rno-miR-216a-5p rno-miR-144-3p rno-miR-382-5p rno-miR-129-5p rno-miR-141-3p rno-miR-351-5p rno-miR-26a-5p rno-miR-138-5p rno-miR-133a-5p rno-let-7d-3p rno-let-7c-5p rno-miR-21-5p rno-miR-132-3p rno-miR-185-5p rno-miR-212-3p rno-miR-26b-5p rno-miR-223-3p rno-let-7a-5p rno-let-7b-5p rno-miR-92a-3p
rno-miR-139-5p rno-miR-320-3p rno-miR-378a-5p
